Organism: Sus scrofa
Source: Gene Ontology annotations
Aspect: biological process
Evidence codes: IEA electronic annotation

Genes annotated directly (1):
- PARP9 (poly(ADP-ribose) polymerase family member 9): involved in, IEA

Further genes annotated to more specific terms (5):
- OTOP1 (otopetrin 1)
- CDC37 (cell division cycle 37, HSP90 cochaperone)
- NLRC5 (NLR family CARD domain containing 5)
- PARP14 (poly(ADP-ribose) polymerase family member 14)
- TXK (TXK tyrosine kinase)

GO term: regulation of response to type II interferon
Any process that modulates the rate, frequency or extent of a response to type II interferon (interferon-gamma). Response to interferon gamma is a change in state or activity of a cell or an organism (in terms of movement, secretion, enzyme production, gene expression, etc.) as a result of an interferon-gamma stimulus.
Identifier: GO:0060330
Synonyms: regulation of response to immune interferon; regulation of response to type II IFN
Parent terms: is a regulation of innate immune response; is a regulation of response to cytokine stimulus
Regulates: regulates response to type II interferon
Child terms with annotated genes: negative regulation of response to type II interferon (2); positive regulation of response to type II interferon (3); regulation of type II interferon-mediated signaling pathway (6)
